embryonic posterior midline glial cell
Drosophila melanogaster, FlyBase phenotype annotations (phenotypic class, or the anatomical structure affected)

Embryonic midline glial cell found in a posterior position in the neuromere (Wheeler et al., 2006). Four of these cells are generated in the embryo, but they all die by apoptosis before they can become mature glia in the larva (Dong and Jacobs, 1997; Wheeler et al., 2006).

Identifier: FBbt:00110178
Synonyms: MGP; PMG; posterior MG
Parent terms: is a CNS glial cell; is a midline glial cell; is a embryonic glial cell; is a somatic cell of midline primordium; part of embryonic ventral nerve cord; part of midline glial primordium

Genes whose perturbation gives this phenotype (1):
- mam (mastermind): mam<ΔC> (embryonic stage 13) PMID:22046261
